# Naive Thymus-Derived CD4-positive, Alpha-Beta T cell - Lymph Node

Organism: Homo sapiens
Source: Enrichr library HuBMAP ASCTplusB augmented 2022
Set type: marker genes of a cell type
Resource: https://hubmapconsortium.github.io/ccf-asct-reporter/

Genes (107):
- PTPN7 (protein tyrosine phosphatase non-receptor type 7)
- CD52 (CD52 molecule)
- KCNA3 (potassium voltage-gated channel subfamily A member 3)
- ZNF831 (zinc finger protein 831)
- TRAV4 (T cell receptor alpha variable 4)
- GPR183 (G protein-coupled receptor 183)
- TRBV5-1 (T cell receptor beta variable 5-1)
- SIT1 (signaling threshold regulating transmembrane adaptor 1)
- LCK (LCK proto-oncogene, Src family tyrosine kinase)
- TRBV2 (T cell receptor beta variable 2)
- TRAV16 (T cell receptor alpha variable 16)
- TRBV6-5 (T cell receptor beta variable 6-5)
- SELL (selectin L)
- TRAF3IP3 (TRAF3 interacting protein 3)
- HCLS1 (hematopoietic cell-specific Lyn substrate 1)
- TRBV7-9 (T cell receptor beta variable 7-9)
- CD3E (CD3 epsilon subunit of T-cell receptor complex)
- CD69 (CD69 molecule)
- IL2RB (interleukin 2 receptor subunit beta)
- LY9 (lymphocyte antigen 9)
- TRAV8-1 (T cell receptor alpha variable 8-1)
- RP11-23J18.1
- TRAV22 (T cell receptor alpha variable 22)
- TRBC1 (T cell receptor beta constant 1)
- UBASH3A (ubiquitin associated and SH3 domain containing A)
- CD28 (CD28 molecule)
- SAMSN1 (SAM domain, SH3 domain and nuclear localization signals 1)
- TRAV13-1 (T cell receptor alpha variable 13-1)
- IL16 (interleukin 16)
- TAGAP (T cell activation RhoGTPase activating protein)
- TRAV9-2 (T cell receptor alpha variable 9-2)
- TRAV12-1 (T cell receptor alpha variable 12-1)
- TRBV6-1 (T cell receptor beta variable 6-1)
- TRBV19 (T cell receptor beta variable 19)
- SNX20 (sorting nexin 20)
- TRAV25 (T cell receptor alpha variable 25)
- ICOS (inducible T cell costimulator)
- TRAV12-3 (T cell receptor alpha variable 12-3)
- GMFG (glia maturation factor gamma)
- CAMK4 (calcium/calmodulin dependent protein kinase IV)
- TRAV21 (T cell receptor alpha variable 21)
- TRBV29-1 (T cell receptor beta variable 29-1)
- TRAV17 (T cell receptor alpha variable 17)
- THEMIS (thymocyte selection associated)
- TRAV26-1 (T cell receptor alpha variable 26-1)
- PTPN22 (protein tyrosine phosphatase non-receptor type 22)
- IL7R (interleukin 7 receptor)
- PYHIN1 (pyrin and HIN domain family member 1)
- TRAV12-2 (T cell receptor alpha variable 12-2)
- BIN2 (bridging integrator 2)
- TRAV23DV6 (T cell receptor alpha variable 23/delta variable 6)
- CD3G (CD3 gamma subunit of T-cell receptor complex)
- TRBV5-4 (T cell receptor beta variable 5-4)
- TRAV8-3 (T cell receptor alpha variable 8-3)
- IL2RG (interleukin 2 receptor subunit gamma)
- EVI2A (ecotropic viral integration site 2A)
- TRAV27 (T cell receptor alpha variable 27)
- TRAV14DV4 (T cell receptor alpha variable 14/delta variable 4)
- GNG2 (G protein subunit gamma 2)
- GPR171 (G protein-coupled receptor 171)
- SH2D1A (SH2 domain containing 1A)
- SLAMF1 (signaling lymphocytic activation molecule family member 1)
- SLA (Src like adaptor)
- TRBV7-2 (T cell receptor beta variable 7-2)
- CTLA4 (cytotoxic T-lymphocyte associated protein 4)
- CD5 (CD5 molecule)
- TRBV27 (T cell receptor beta variable 27)
- CCR7 (C-C motif chemokine receptor 7)
- TRBV6-2 (T cell receptor beta variable 6-2)
- GPR174 (G protein-coupled receptor 174)
- CD3D (CD3 delta subunit of T-cell receptor complex)
- TNFSF8 (TNF superfamily member 8)
- RHOH (ras homolog family member H)
- SIRPG (signal regulatory protein gamma)
- TRAV8-4 (T cell receptor alpha variable 8-4)
- CD4 (CD4 molecule)
- TRAV13-2 (T cell receptor alpha variable 13-2)
- CYTIP (cytohesin 1 interacting protein)
- CD8A (CD8 subunit alpha)
- ITGAL (integrin subunit alpha L)
- CXCR4 (C-X-C motif chemokine receptor 4)
- TRBV18 (T cell receptor beta variable 18)
- TRBV3-1 (T cell receptor beta variable 3-1)
- ARHGAP15 (Rho GTPase activating protein 15)
- TRAV2 (T cell receptor alpha variable 2)
- TRAV29DV5 (T cell receptor alpha variable 29/delta variable 5)
- TRAV5 (T cell receptor alpha variable 5)
- STAT4 (signal transducer and activator of transcription 4)
- TRBV20-1 (T cell receptor beta variable 20-1)
- ALOX5AP (arachidonate 5-lipoxygenase activating protein)
- TRAV36DV7 (T cell receptor alpha variable 36/delta variable 7)
- CEACAM21 (CEA cell adhesion molecule 21)
- TRBV9 (T cell receptor beta variable 9)
- PTPRC (protein tyrosine phosphatase receptor type C)
- CD96 (CD96 molecule)
- TRAV8-6 (T cell receptor alpha variable 8-6)
- TRAV20 (T cell receptor alpha variable 20)
- P2RY10 (P2Y receptor family member 10)
- TRAV8-2 (T cell receptor alpha variable 8-2)
- TRBV12-3 (T cell receptor beta variable 12-3)
- PATL2 (PAT1 homolog 2)
- CD2 (CD2 molecule)
- TRAT1 (T cell receptor associated transmembrane adaptor 1)
- TRAC (T cell receptor alpha constant)
- TRBV5-6 (T cell receptor beta variable 5-6)
- TRAV38-2DV8 (T cell receptor alpha variable 38-2/delta variable 8)
- SCML4 (Scm polycomb group protein like 4)
